Organism: Homo sapiens
Source: Harmonizome dataset CTD Gene-Disease Associations
Set type: disease
Association: gene-disease associations by manual literature curation
Measurement: association by literature curation

Genes (74):
FABP1, ACOX1, GAD1, PRKCE, LEP, GNAI2, NR3C1, FAS, H2AX, IFNG, CYP3A4, FOS, ADIPOR1, ABCG2, IL6, FASN, LPL, ADORA2A, SLC17A6, GABRG2, THRA, RELA, SOD1, SLC2A3, ALAD,
AVP, INS, TP53, HSD11B1, GABRA1, GSK3B, SCD, SPP1, DUSP6, UGT1A4, PRKAR2B, CYP1A1, ACSL6, NPY, CHRNA5, PCK1, PVALB, JUN, BCL2, CPT1A, ACSL5, HADHB, EGR1, MTTP, MPO,
MYBL2, MAPK3, CYP1A2, GPD1, AGT, BIK, LDLR, ADIPOR2, TNF, FSHB, MAP2K1, ENTPD3, SLC27A2, GPAM, GABRB2, FASLG, SREBF1, RXRG, NFKB1, ADIPOQ, CPT1B, SHOX2, STAR, DUSP1

Gene list: Glucose Metabolism Disorders
Link: http://ctdbase.org/detail.go?type=disease&acc=MESH:D044882
